# X-linked Emery-Dreifuss muscular dystrophy 1

Organism: Xenopus tropicalis
Source: Alliance of Genome Resources disease annotations
Evidence codes: IEA electronic annotation

An Emery-Dreifuss muscular dystrophy that has material basis in an X-linked recessive mutation of EMD on chromosome Xq28.

Associated genes (1):
- emd (emerin): implicated via orthology, IEA based on EMD (Hsa)

Identifier: DOID:0070246
Synonyms: EDMD1; EMD1; Emery-Dreifuss muscular dystrophy 1; tardive muscular dystrophy, Dreifuss-Emery type, with contractures; X-linked scapuloperoneal syndrome
Parent terms: is a X-linked recessive disease; is a Emery-Dreifuss muscular dystrophy; is a Contracture
